# abnormal laryngeal cartilage morphology

Organism: Mus musculus (genes given as human orthologs)
Source: Harmonizome dataset MPO Gene-Phenotype Associations
Set type: phenotype
Association: gene-phenotype associations from phenotyping studies of knockout mice
Measurement: association by various assays depending on phenotype

any structural anomaly of the cartilaginous structures that support the larynx (Mammalian Phenotype Ontology, MP_0002256)

Genes (28):
ZIC3, ALDH1A2, BMP5, TBX1, SOX9, SATB2, RSPO2, DLX5, HOXA3, DLX6, PKD1, RAI1, PAX9, EYA1, GLI3, FGFRL1, FBLN1, HOXA5, RXRA, RARG, RARA, SALL3, CHRD, BMP7, TSHZ1,
FOXC1, SOX2, BMPER

Link: http://www.informatics.jax.org/searches/Phat.cgi?id=MP:0002256
